Organism: Homo sapiens
Source: Enrichr library Rummagene transcription factors
Set type: gene sets mined from supplementary tables of open-access papers
Resource: https://rummagene.com/

Genes (568):
RPL29, HBD, NVL, NCBP2, NOP58, RPL18, IVNS1ABP, RPL36, KPRP, WBP4, PRDX2, SPATS2, RPL35A, MACROH2A1, TRMT6, LIMA1, AGO2, EIF3F, GRSF1, MYO1C, RPS9, MYL6, ZC3H13, MFAP1, RPL14,
MDN1, DHX57, H1-4, TFIP11, PES1, SF3B6, PRPSAP2, SNRPE, RBMS2, XAB2, BCAS2, CCDC86, DDX5, RPL9, EIF4G1, DBN1, CKAP4, DDX39B, NOC4L, SRRM1, DDX1, WDR43, RPS18, PRPF8, RIOX1,
UTP3, NOL9, DDX18, WDR3, NME2P1, RPL3, DDX54, RPL17, PRRC2A, RPL5, SNRNP200, BCLAF1, MRTO4, ATXN2, WDR36, YTHDC2, ZC3HAV1, PATL1, AGO3, MKI67, U2SURP, SRPK2, SNRPC, ELOA, POLR1C,
RPL13A, PARN, PARP12, DRG1, PNN, RRP12, FOXK1, IMP3, TARDBP, RPLP2, RBM5, NOL6, MTCH2, RRS1, DDX24, CELF1, PIP, H3C15, RPS17, YTHDC1, RPL32, RPLP1, MAK16, RPS28, MYH10,
NOP56, NME2, ZC3H7A, PPP1CA, STAU2, EIF5B, USP39, CCT3, FTSJ3, PA2G4, BYSL, YBX1, SKIC2, RNPS1, NSA2, CASC3, RPL34, CEP70, FXR2, PRPF3, SERBP1, EIF2AK2, RBM47, TCP1, SERPINB3,
RPL19, AQR, BTF3, CDKN2A, FYTTD1, PURB, PELP1, CSE1L, PRPSAP1, NPM3, DHX9, GAR1, NOP16, EEFSEC, EIF2S3, RPL7, DHX37, ERCC3, TMEM161A, GRAMD1C, SRSF7, SF3B2, FMR1, MAP7, PIP4K2C,
AGAP3, CENPV, MYH9, H2AC7, SKIC3, MYO5B, YTHDF2, SMU1, PLRG1, RPS26P11, SPOUT1, RPS20, GSN, RSL24D1, RRP8, NOL7, THRAP3, GRWD1, NPM1, EIF4A3, RPL26L1, LAS1L, NIP7, TAF15, RPS23,
YBX3, FARSB, G3BP2, CSNK2A1, RTRAF, NIFK, PRP4K, MTDH, RPS29, U2AF1, RPL36A, SRP9, CCDC124, SPTAN1, LYAR, RAB11FIP5, RPL38, PHF5A, WDR74, PABPC1, CPSF2, DHX8, RBM4B, EPRS1, UPF1,
DDX3X, RRP7A, RPL23, RPS15A, SIRT6, PRRC2C, FBL, PABPC3, SF1, RPS13, PHRF1, MAGOHB, NSUN5, NOL10, RPL13, PQBP1, CKMT1A, ARG1, RSL1D1, YTHDF1, CAPZA1, POLR2B, PSPC1, SNRNP40, NOC3L,
ALPI, IGF2BP3, CNBP, RPL21, SND1, HRNR, CD2BP2, UBAP2L, EZR, RPL24, NUDT16L1, ZFR, PWP2, DDX56, EIF3D, FAM120C, DDX47, SF3B3, DNAJA1, PUM3, NOP53, MYBBP1A, SF3B1, POLDIP3, POLR1A,
RBM14-RBM4, HEATR1, PABPC4, POLR1G, NXF1, EIF6, DDX27, YLPM1, MTREX, NOC2L, RPL28, DNAJC17, SRSF4, RBM6, RPS27, TBL2, NOP2, RPL27A, RPS14, PAK1IP1, EIF2A, WDR12, RBM3, CCAR1, SERPINB4,
SENP3, MOV10, GTPBP4, ABCF1, EMG1, DDX41, RPL30, LARP4B, RBM25, DSG1, STRBP, AKAP8L, RPL7A, CAPZB, CAVIN1, H2AC4, TFB1M, RPS12, RPF1, DDX52, DDX42, RPL23A, TIAL1, RPL37AP8, DDX39A,
DHX38, FIP1L1, H3C14, TRIM56, CCT6A, PRPF31, POLR1B, NSUN2, TRA2B, CUL2, PAXBP1, LUC7L2, STRAP, BUB3, IMMT, PUF60, NME1-NME2, EXOSC4, SON, UTP14A, PURA, C1QBP, PDCD11, RPL36AL, LARP1,
CSNK1A1, EIF2S1, SVIL, G3BP1, RPS6, BUD31, PDIA6, H3C13, ERH, WDR48, DDX51, RPL22, RRP1B, UTP20, PPIG, SF3A1, RRP15, DDX46, NHP2, EXOSC3, RPS8, THOC1, CTNNBL1, RPS26, NCBP2L,
RBM10, PPIE, POLR1E, RBM22, URB1, EXOSC1, PRPF40A, PWP1, RARS1, GTF2H1, EIF3I, UBA1, NAT10, TBL3, RPL12, USP1, IGF2BP2, RBM14, ABCF2-H2BK1, EFTUD2, RPL26, TOP3B, ZGPAT, AATF, PRPF38A,
BOP1, FAM120A, NUFIP2, NSUN5P2, IGF2BP1, DDX31, MPHOSPH10, YBX2, EIF2S2, BIN1, EXOSC9, H2BC13, KHSRP, STK38, PPP1CC, PRKRA, RPS15, SF3A2, POLR2A, SNRPA1, CIRBP, HSPA2, RPS25, RPL8, RPS24,
CLASRP, RPL7L1, CORO1C, CEBPZ, RPL31, CRNKL1, TEX10, H1-1, WDR77, FAU, RPL10A, ABCF2, CKMT1B, RPS10, SRPK1, KARS1, SRSF10, RPLP0, H2AC8, RPSA, DHX36, ALPG, CDK11B, SNRPB2, UTP14C,
SPTY2D1, GPATCH11, NLE1, RSRC1, DDX23, PSMD3, ARHGEF17, CHERP, DNAJA3, PLEC, ZC3H18, ZC3H14, EIF2S3B, GNL2, ACIN1, PUM2, PRPS2, RPS19, NCOA5, CSNK2A3, CDC40, ACOT9, PRPF4, FARP1, RPL11,
NOL11, DHX30, POP1, MAGEB1, HBB, TDRD3, STAU1, RPS4X, MAGEB4, SRP14, H1-10, IK, PPIL1, RPSA2, PRMT5, USP10, PPWD1, RPS11, FXR1, KHDRBS1, SAP18, PRPF6, RPL4, PIP5K1A, TOP1,
RPL37A, EBNA1BP2, RPL6, CAPRIN1, DDX17, CD2AP, RBM17, PPAN, NKRF, RRP7BP, RPLP0P6, RPL27, EXOSC10, LSM3, ACTG1, RPS21, UTP18, DECR1, ARGLU1, FUS, SRSF1, DDX6, SPTBN1, DHX29, WDR46,
CASP14, RRBP1, NACA, KRR1, MAGEB2, MAGED2, CSDE1, RBM12B, PRPS1, RACK1, TSLIG3A, EXOSC6, CAPZA2, RBM28, MAP4, TRIM26, PAIP1, SARNP, CPSF4, ALPP, GNL3, DSC1, LUC7L3, RPF2, PEG10,
RTCB, ADARB1, SNW1, PTBP3, RPS7, CDK11A, ZCCHC3, DDX10, CSNK2A2, FAM114A1, RBM34, DDX21, KPNA2, H1-5, THOC6, RPL15, SPIN1, SRRM2, BMS1, WBP11, PPP1CB, RPS2, LSM2, PPAN-P2RY11, RPS16,
RBM19, LARP4, RPL18A, BRIX1, EWSR1, DAZAP1, RPS3A, DKC1, RBMS1, UTP4, NONO, CPSF6, FARSA, RRP1, WDR18, SF3A3, ATXN2L, U2AF2

Gene list: PMC8174725-ppat.1009603.s006.xlsx-neg nsp3-ZSGvs Untr-nsp3-ZSG PATZ1
Study: PMC8174725
